# negative regulation of inflammatory response (GO:0050728)

Organism: Homo sapiens
Source: miEAA, GO Annotations mature

microRNAs (33):
- hsa-let-7g-5p
- hsa-miR-126-3p
- hsa-miR-138-5p
- hsa-miR-141-3p
- hsa-miR-142-3p
- hsa-miR-145-3p
- hsa-miR-146a-5p
- hsa-miR-149-3p
- hsa-miR-149-5p
- hsa-miR-15a-5p
- hsa-miR-15b-5p
- hsa-miR-16-5p
- hsa-miR-181a-5p
- hsa-miR-181b-5p
- hsa-miR-181c-5p
- hsa-miR-187-3p
- hsa-miR-199a-5p
- hsa-miR-19a-3p
- hsa-miR-204-5p
- hsa-miR-205-3p
- hsa-miR-20a-5p
- hsa-miR-221-3p
- hsa-miR-222-3p
- hsa-miR-223-3p
- hsa-miR-223-5p
- hsa-miR-30c-2-3p
- hsa-miR-31-5p
- hsa-miR-3909
- hsa-miR-488-3p
- hsa-miR-590-3p
- hsa-miR-766-3p
- hsa-miR-920
- hsa-miR-92a-3p
